Organism: Homo sapiens
Source: Harmonizome dataset Pathway Commons Protein-Protein Interactions
Set type: interacting protein
Association: protein-protein associations from low-throughput or high-throughput protein-protein interaction data
Measurement: association by data aggregation

Genes (5):
- ATF5 (activating transcription factor 5)
- CHST4 (carbohydrate sulfotransferase 4)
- CREM (cAMP responsive element modulator)
- CRKL (CRK like proto-oncogene, adaptor protein)
- PRKCD (protein kinase C delta)

Set: CD34
CD34 molecule. The protein encoded by this gene may play a role in the attachment of stem cells to the bone marrow extracellular matrix or to stromal cells. This single-pass membrane protein is highly glycosylated and phosphorylated by protein kinase C. Two transcript variants encoding different isoforms have been found for this gene. [provided by RefSeq, Aug 2011] (NCBI Entrez Gene Database, 947)
Link: http://www.ncbi.nlm.nih.gov/gene/947
